# RALB

Organism: Homo sapiens
Source: miEAA, NPInter mature

microRNAs (45):
- hsa-miR-127-3p
- hsa-miR-1281
- hsa-miR-1323
- hsa-miR-146a-3p
- hsa-miR-146b-3p
- hsa-miR-148b-3p
- hsa-miR-187-3p
- hsa-miR-1915-3p
- hsa-miR-2116-3p
- hsa-miR-218-1-3p
- hsa-miR-22-3p
- hsa-miR-28-3p
- hsa-miR-29a-3p
- hsa-miR-302b-3p
- hsa-miR-302d-3p
- hsa-miR-3127-5p
- hsa-miR-3139
- hsa-miR-3140-3p
- hsa-miR-3167
- hsa-miR-328-3p
- hsa-miR-339-3p
- hsa-miR-375-3p
- hsa-miR-4256
- hsa-miR-4273
- hsa-miR-431-3p
- hsa-miR-485-3p
- hsa-miR-489-3p
- hsa-miR-511-5p
- hsa-miR-542-3p
- hsa-miR-544a
- hsa-miR-548a-3p
- hsa-miR-548e-3p
- hsa-miR-548f-3p
- hsa-miR-548o-3p
- hsa-miR-548x-3p
- hsa-miR-578
- hsa-miR-590-3p
- hsa-miR-670-3p
- hsa-miR-7-2-3p
- hsa-miR-708-3p
- hsa-miR-876-5p
- hsa-miR-888-3p
- hsa-miR-9-5p
- hsa-miR-938
- hsa-miR-95-3p
